Organism: Homo sapiens
Source: Enrichr library Virus-Host PPI P-HIPSTer 2020
Set type: human proteins that interact, or are predicted to interact, with a virus or viral protein
Resource: http://phipster.org/

Genes (403):
CSNK1A1, DZANK1, TONSL, MAPK14, ANKRD30BL, ANKRD26P1, CASP4, ANK1, GRK6, POTEF, ANKRD26, ANKS4B, TNNI3K, GPANK1, ANKRD20A8P, AGAP4, POTED, ANKRD2, CDKN2D, ANKRD35, ANKRD20A2P, IRAK2, ASB5, ANKLE1, ANKRD11,
IGF1R, GLS, TUBB6, STX3, STK25, TRPV5, CSNK1E, FANK1, TRPV1, PPP1CC, ASB18, ARHGEF28, CDKN2B, ACAP1, CASP1, MPHOSPH8, ANKRD36C, TANC2, TEX14, ANKLE2, ANKRD34C, CLPB, RPS3, CSNK1D, ASB2,
PPP2CA, TUBA1B, PCGF6, NOTCH4, ASB9, NFATC3, TP53, ASAP3, CASP14, NRARP, NFKBID, ESPNL, TUBB4B, POTEB2, PHKG2, PPP1R27, MAPK1, Q5T2P9, ANKIB1, VARS1, CLIP4, POTEH, AURKA, PPP1R12A, GSK3B,
BRCA1, AGAP2, CTTNBP2, PPP1R12C, TNKS2, ANKS1A, RAI14, ANKRD12, AGAP3, ANKRD13A, ABTB3, STK4, CDKN2A, FEM1A, HECTD1, ASAP1, MIB2, RCOR1, EHMT2, PLA2G6, REL, TRPC5, ERBB2, DAPK3, CASP8,
ANKRD50, A8MQB9, MAST4, CDK2, IBTK, ANKRD53, CAMTA1, PRKCD, A8MYG8, CDK5, ANKRD20A1, ANKS6, ANKZF1, RELA, PRKACG, RFXANK, ANKK1, CASP9, USH1G, ASB6, GRK5, SHANK1, RNASEL, ANKRD46, ANKRD10,
STX2, ANKRD33, RELB, TNKS, DGKZ, DGKI, TUBB3, ANKRA2, STAT3, CASKIN2, MAP3K13, LIMS2, ASB16, SRPK2, RPS6KB1, PLK4, PRKACA, POTEI, FN1, POTEM, ANKMY1, RIPK4, UACA, SOWAHB, ANKRD18A,
CDKN2C, ANKRD9, ANKRD39, HSP90AA1, BAG3, OSTF1, ANKRD16, NOTCH1, BANK1, TUBB2B, CDK11B, NFKB2, ANKRD33B, TRPC6, ASB10, PPP1R16A, TUBB8, TUBB2A, PAK3, RBPJ, ANKFY1, ANKRD34A, ANKRD19P, ANKRD29, PPP1R13B,
NFKBIB, MAPK3, MIB1, UBC, HSPA5, CASP7, CDK6, PRKAA1, CASP3, HACE1, PAK1, PSMD10, KANK3, ANKRD13B, KIDINS220, GABPB1, DDR2, CASP10, NEK10, PRKX, POTEE, PPP1R12B, ACAP2, CCDC87, EGFR,
GRB2, CDK4, ANKRD54, NOTCH2, ACAP3, SHANK3, CSNK2A2, NFKB1, SBK2, ANKRD1, TANC1, ANKS1B, POTEJ, STAT1, PIM2, ANKRD36, ASB13, POTEB, TUBA1C, ANKDD1B, ZDHHC17, PIK3R1, ANKRD22, OTC, AGAP1,
ANKRD49, GLS2, ANKRD61, RAD23B, MAPK6, STKLD1, ANKRD24, SNX1, KRIT1, ANKRD44, EP300, TRPA1, PPP1CA, ANKRD17, ANKRD40, NFKBIE, PRKCA, DCLK1, TRAF6, NUDT12, LRRK2, BARD1, ANKRD65, ACBD6, PNCK,
TRANK1, MYO16, PRKCI, CDK1, PPP1CB, AGAP11, POTEA, TRPC1, ANKRD63, ANKRD30B, MAPK4, PIM3, SOWAHC, ASB7, TP53BP2, PAK5, TNIK, ABTB2, Q5SRD3, GGA1, ESPN, TRIM28, ANKRD42, ANKRD27, ANKEF1,
AURKC, NFATC2, ANKHD1, ANKDD1A, YWHAE, POTEC, ANKRD30A, FYN, ERBB3, ANKRD13C, SUMO2, ASB11, FEM1B, AKT1, TUBA3C, ANKRD6, PRICKLE2, ASZ1, CAMTA2, KALRN, ANKRD62, CCDC144A, NOTCH3, ANKMY2, PDPK2P,
ANKRD60, UBD, POTEG, PAK2, SRC, GIT2, SKP1, ANKRD20A4P, OSBPL1A, MAPK8, SLF1, CTNNB1, ASB4, VCAM1, CDKL1, ANKRD31, ANKRD34B, TRPC4, ANKRD52, CDK20, ANKAR, TUBB, ANKRD18B, TUBA4A, BCOR,
ASAP2, ABTB1, ANKRD66, ERBB4, PSKH1, CDK9, ANKRD20A3P, ASB1, ANKFN1, GATA6, BCL3, TUBB4A, ETS1, ESR1, PLK1, EHMT1, ANKRD20A5P, HSP90AB1, STMN4, CSNK2A1, KANK1, PRKACB, AGAP7P, ANKRD55, ZDHHC13,
STK24, PPP1R16B, RPS6KA1, ANKRD23, ASB15, CASKIN1, NFATC1, ILK, ASB8, KANK2, BCORL1, KANK4, ASB3, TUBA1A, SNCAIP, FEM1C, DCLK3, ASB12, ANKRD37, ASPG, PPP1R13L, PAK4, PLEC, DAPK1, ANKRD7,
GRK2, PRKY, ANK2, HSPA4, GABPB2, HSPA8, NFKBIA, TRPV6, NDUFA9, MTPN, ASB14, MAP3K1, CILK1, CASP2, APP, PRKG1, ANKRD36B, AGAP5, PRICKLE1, ANK3, HIPK4, NFKBIZ, INVS, TRIB3, ANKRD28,
SOWAHD, ANKS3, PRKG2

Set: Horsepox virus HSPV201a (ankyrin repeats)
